# positive regulation of extracellular matrix assembly

Organism: Homo sapiens
Source: miEAA, miRPathDB GO Biological process mature

microRNAs (4):
hsa-miR-145-5p, hsa-miR-199a-5p, hsa-miR-29b-1-5p, hsa-miR-590-5p
